InterPro Domains 2019
Organism: Caenorhabditis elegans
Source: WormEnrichr
Each entry lists genes whose proteins contain a domain or belong to a family.

Histidine kinase/HSP90-like ATPase: enpl-1, morc-1, hsp-90, pdhk-2, top-2
JAB1/MPN/MOV34 metalloenzyme domain: eif-3.H, prp-8, rpn-11, eif-3.F, csn-5, csn-6
JmjC domain: jhdm-1, rbr-2, psr-1, jmjd-2, jmjc-1, jmjd-3.1, jmjd-1.2
K Homology domain: mask-1, mxt-1, pno-1, asd-2, akap-1, gld-1
K Homology domain, type 1: mask-1, mxt-1, asd-2, akap-1, gld-1
KOW: gkow-1, rpl-26, mrpl-24, rpl-27, spt-5
Kinesin motor domain: klp-3, unc-116, klp-20, unc-104, osm-3, vab-8
LSM domain, eukaryotic/archaea-type: snr-1, snr-2, snr-3, snr-4, snr-5, snr-6, snr-7, lsm-4
Laminin EGF domain: epi-1, lam-2, unc-6, ced-1, atrn-1, unc-52
Laminin G domain: epi-1, slt-1, hmr-1, unc-52, cdh-3, cdh-4
Linker histone H1/H5, domain H15: hil-1, hil-2, his-24, hil-5, hil-6, hil-3, hil-4
Lipid transport protein, N-terminal: vit-1, vit-2, vit-3, vit-4, vit-5, vit-6
MPN domain: npl-4.1, eif-3.H, prp-8, npl-4.2, rpn-11, eif-3.F, csn-5, csn-6
Myosin head, motor domain: myo-3, unc-54, hum-6, myo-1, myo-2
Myosin tail: myo-3, unc-54, unc-15, myo-1, myo-2
Myotubularin-like phosphatase domain: mtm-9, mtm-6, mtm-5, mtm-3, mtm-1
PAS domain: hlh-34, hif-1, ahr-1, aha-1, lin-42
PAZ domain: nrde-3, ergo-1, dcr-1, alg-4, wago-1
PPM-type phosphatase domain: tap-1, phlp-2, fem-2, ppm-1.A, ppm-2
PTB/PI domain: feh-1, shc-1, ced-6, dyc-1, num-1, lin-10
Peptidase C1A, papain C-terminal: cpr-6, cpr-5, cpr-4, cpr-3, cpr-1
Peptidase M12B, ADAM/reprolysin: mig-17, adt-1, adt-2, sup-17, adm-4, gon-1, unc-71
Peptidase S8/S53 domain: egl-3, bli-4, kpc-1, aex-5, tpp-2
Phosphatidylinositol 3-/4-kinase, catalytic domain: atm-1, atl-1, piki-1, age-1, smg-1, trr-1, let-363, vps-34
Potassium channel domain: sup-9, twk-12, kcnl-3, unc-58, twk-9, twk-18, twk-7
Proteasome alpha-subunit, N-terminal domain: pas-4, pas-5, pas-6, pas-7, pas-1, pas-2, pas-3
Pumilio homology domain: puf-12, fbf-2, fbf-1, puf-5, puf-6, puf-7
RecF/RecN/SMC, N-terminal: dpy-27, him-1, smc-6, smc-5, smc-4, smc-3, smcl-1, mix-1
Rhodanese-like domain: cdc-25.1, moc-3, cdc-25.2, cdc-25.3, mpst-1, mpst-4, vhp-1
Ricin B, lectin domain: gly-9, gly-6, gly-7, gly-11, gly-4, gly-5, gly-3, gly-10
SANT domain: saeg-1, egl-27, spr-1, isw-1, gei-8
SANT/Myb domain: saeg-1, egl-27, spr-1, snpc-4, isw-1, gei-8
SMCs flexible hinge: dpy-27, him-1, smc-4, smc-3, mix-1
SNF2-related, N-terminal domain: xnp-1, ssl-1, chd-3, let-418, smrc-1, isw-1
Sterile alpha motif domain: tir-1, cnk-1, stim-1, shn-1, syd-2
Sterol-sensing domain: ptc-1, ptc-3, ptr-9, ncr-1, ncr-2
THIF-type NAD/FAD binding fold: aos-1, moc-3, uba-5, uba-2, rfl-1, ula-1
TOG domain: cls-1, che-12, cls-3, cls-2, zyg-9
Target SNARE coiled-coil homology domain: unc-64, syx-5, snap-29, syx-4, syx-6, syx-3, syx-2, aex-4
Tim10-like: ddp-1, tin-9.1, tin-13, tin-9.2, tin-10
